GO term: nucleoplasm (part 1 of 2)
Species: Mus musculus
Database: Gene Ontology annotations
Description: That part of the nuclear content other than the chromosomes or the nucleolus.
Identifier: GO:0005654
Parent terms: is a cellular anatomical structure; part of nuclear lumen
Child terms with annotated genes: histone deacetylase complex (85); nuclear pre-replicative complex (2); transcription elongation factor complex (54); nuclear body (1000); DNA replication preinitiation complex (13); histone methyltransferase complex (77); nuclear DNA-directed RNA polymerase complex (75); nucleoplasmic periphery of the nuclear pore complex (2)
Aspect: cellular component
Further genes annotated only to more specific terms: 417
Evidence codes: IBA biological aspect of ancestor; IC inferred by curator; IDA direct assay; IEA electronic annotation; ISO sequence orthology; ISS sequence or structural similarity; NAS non-traceable author statement; TAS traceable author statement

Genes annotated directly (105):
- Aen (apoptosis enhancing nuclease): located in, ISS; ISO
- Aptx (aprataxin): located in, TAS PMID:11586300; IEA; ISO
- Bnip3 (BCL2/adenovirus E1B interacting protein 3): located in, ISS; ISO; IEA
- Casc3 (exon junction complex subunit): is active in, IEA; ISO
- Cdk5rap1 (CDK5 regulatory subunit associated protein 1): is active in, IEA; ISO | located in, ISO
- Cdk7 (cyclin dependent kinase 7): is active in, IDA PMID:20231280 | located in, IEA; ISO
- Cdkn1a (cyclin dependent kinase inhibitor 1A): located in, IEA; ISO; ISO PMID:22869755
- Cib1 (calcium and integrin binding 1): located in, ISO; ISS PMID:10366599
- Cirbp (cold inducible RNA binding protein): located in, IDA PMID:9151692; IEA; ISO
- Cmas (cytidine monophospho-N-acetylneuraminic acid synthetase): is active in, IDA PMID:11893746; IDA PMID:17292865
- Dhx33 (DEAH-box helicase 33): located in, IDA PMID:21930779; IEA; ISO
- Eaf2 (ELL associated factor 2): located in, IDA PMID:12761297; IEA
- Eif3l (eukaryotic translation initiation factor 3, subunit L): located in, IDA PMID:11592397
- Epc1 (enhancer of polycomb homolog 1): located in, IEA; ISO; ISO PMID:10976108
- Firre (functional intergenic repeating RNA element): is active in, IDA PMID:26048247
- Fus (fused in sarcoma): is active in, IEA; ISO | located in, IEA; ISO
- Gckr (glucokinase regulatory protein): is active in, IBA | located in, ISS; ISO; IEA
- Gm52993 (predicted gene, 52993): located in, IDA PMID:38359823; TAS; IEA
- Gnl3 (guanine nucleotide binding protein nucleolar 3): located in, IDA PMID:17158916
- Hand1 (heart and neural crest derivatives expressed 1): located in, IDA PMID:17891141; TAS; IEA
- Hemgn (hemogen): is active in, IBA | located in, IDA PMID:11404085; ISO
- Hmgn5 (high-mobility group nucleosome binding domain 5): located in, IDA PMID:10692437; ISO
- Hnrnpa1 (heterogeneous nuclear ribonucleoprotein A1): located in, ISS; IEA; ISO; ISO PMID:21984414
- Hnrnpu (heterogeneous nuclear ribonucleoprotein U): located in, TAS; ISO | part of, IEA
- Hoxa4 (homeobox A4): is active in, IBA | located in, TAS
- Ifi204 (interferon activated gene 204): is active in, IBA | located in, ISO; ISO PMID:14654789
- Itfg2 (integrin alpha FG-GAP repeat containing 2): located in, IDA (part of B cell; part of spleen) PMID:23997217
- Itpr3 (inositol 1,4,5-triphosphate receptor 3): located in, IDA PMID:16014380
- Jmjd6 (jumonji domain containing 6): located in, IDA PMID:21060799; ISS; IEA; ISO
- Khdrbs3 (KH domain containing, RNA binding, signal transduction associated 3): located in, IDA PMID:10332027; IEA; ISO
- Kpna1 (karyopherin subunit alpha 1): is active in, IEA; ISO | located in, NAS PMID:7892216; ISO
- Kpna2 (karyopherin subunit alpha 2): located in, NAS PMID:7627554; TAS; ISO
- Kpna3 (karyopherin subunit alpha 3): located in, NAS PMID:20818336; IEA; ISO
- Kpna4 (karyopherin subunit alpha 4): located in, NAS PMID:20818336; IEA; ISO
- Kpna6 (karyopherin subunit alpha 6): located in, NAS PMID:20818336
- Kpna7 (karyopherin subunit alpha 7): located in, NAS PMID:20818336
- Kpnb1 (karyopherin subunit beta 1): located in, NAS PMID:20818336; NAS PMID:7627554; NAS PMID:7892216; IEA; 1 more
- Lmnb1 (lamin B1): located in, IDA PMID:19028838; TAS
- Lsm4 (LSM4 homolog, U6 small nuclear RNA and mRNA degradation associated): located in, ISS PMID:15494374
- Mdm2 (MDM2 proto-oncogene): is active in, ISO | located in, IEA; ISO
- Mdm4 (MDM4 regulator of p53): is active in, IBA; IEA; ISO | located in, ISO
- Mier2 (MIER family member 2): is active in, IBA | located in, IEA
- Mkln1 (muskelin 1, intracellular mediator containing kelch motifs): located in, IDA PMID:18710924; IEA
- Mlxipl (MLX interacting protein-like): is active in, IDA PMID:18606808 | located in, TAS; IEA; ISO
- Morc3 (microrchidia 3): located in, IDA (part of fibroblast) PMID:17332504; IEA; ISO
- Msl1 (male specific lethal 1): located in, IDA PMID:24913909; IEA; ISO
- Myg1 (melanocyte proliferating gene 1): is active in, IEA; ISO | located in, IEA; ISO
- Myo16 (myosin XVI): is active in, IBA | located in, ISS; ISO
- Nanog (Nanog homeobox): located in, IDA PMID:21076177; IEA; ISO
- Napepld (N-acyl phosphatidylethanolamine phospholipase D): located in, ISS; IEA
- Nkx2-1 (NK2 homeobox 1): located in, ISS; ISO
- Nolc1 (nucleolar and coiled-body phosphoprotein 1): is active in, IBA | located in, IDA PMID:11424213; ISO
- Npm1 (nucleophosmin 1): is active in, IBA | located in, IDA PMID:12374805; IDA (part of fibroblast; part of skin) PMID:16297385; IDA PMID:18809582; IEA; 1 more
- Npm2 (nucleophosmin/nucleoplasmin 2): is active in, IBA | located in, TAS
- Nucleolin (nucleolin multifunctional protein): located in, IDA PMID:17971306; ISO | part of, IEA
- Parp1 (poly (ADP-ribose) polymerase family, member 1): located in, IDA PMID:15615785; ISO
- Parp2 (poly (ADP-ribose) polymerase family, member 2): located in, IDA (part of fibroblast) PMID:15615785; ISO; IEA
- Paupar (Pax6 upstream antisense RNA): is active in, IDA PMID:24488179
- Pax8 (paired box 8): located in, TAS; ISS; ISO; IEA
- Pias1 (protein inhibitor of activated STAT 1): is active in, IDA PMID:22539995; IBA | located in, TAS
- Pias4 (protein inhibitor of activated STAT 4): is active in, IBA | located in, IDA PMID:16162816; TAS; IEA; ISO
- Pla2g4c (phospholipase A2, group IVC (cytosolic, calcium-independent)): is active in, IBA | located in, IDA (part of oocyte) PMID:15950603; IEA
- Plcz1 (phospholipase C, zeta 1): located in, IDA PMID:18322275
- Polr2a (polymerase (RNA) II (DNA directed) polypeptide A): is active in, IDA PMID:9407024 | located in, TAS; IEA
- Pou5f1 (POU domain, class 5, transcription factor 1): located in, IDA PMID:21076177; ISO
- Ppp1ca (protein phosphatase 1 catalytic subunit alpha): located in, IDA (part of epithelial cell of lung; part of left lung epithelium) PMID:15042703; IDA (part of epithelial cell of lung; part of right lung epithelium) PMID:15042703; IDA PMID:9882488; IEA; 1 more
- Prdm9 (PR domain containing 9): located in, IC PMID:16292313; TAS; IEA
- Psip1 (PC4 and SFRS1 interacting protein 1): located in, IEA; ISO; ISS
- Pspc1 (paraspeckle protein 1): located in, IDA PMID:19217333; IEA; ISO
- Rad54b (RAD54 homolog B (S. cerevisiae)): is active in, IEA; ISO | located in, IEA
- Ramac (RNA guanine-7 methyltransferase activating subunit): is active in, IDA PMID:27452456 | located in, ISO
- Rangrf (RAN guanine nucleotide release factor): located in, IDA PMID:10811801; IEA; ISO
- Rbm11 (RNA binding motif protein 11): located in, IEA; ISO; ISO PMID:21984414
- Rbm19 (RNA binding motif protein 19): located in, IDA PMID:16027046; IEA
- Rnf112 (ring finger protein 112): located in, IDA PMID:24359566; IEA
- Rngtt (RNA guanylyltransferase and 5'-phosphatase): is active in, IDA PMID:38841902
- Rnmt (RNA (guanine-7-) methyltransferase): is active in, IDA PMID:27452456 | located in, IEA; ISO
- Rps19bp1 (ribosomal protein S19 binding protein 1): located in, IDA PMID:16289379; ISO
- Rybp (RING1 and YY1 binding protein): located in, IDA PMID:10369680; IEA; ISO
- Sae1 (SUMO1 activating enzyme subunit 1): is active in, IDA PMID:23832333 | located in, IEA; ISO
- Sart3 (squamous cell carcinoma antigen recognized by T cells 3): is active in, IBA | located in, IDA PMID:12578909; IEA; ISO
- Sirt1 (sirtuin 1): is active in, IBA | located in, TAS; ISS; IEA; ISO
- Ski (ski proto-oncogene): located in, ISS; ISO; IEA
- Smn1 (survival motor neuron 1): located in, ISS; ISO
- Srrt (serrate RNA effector molecule homolog (Arabidopsis)): located in, IDA PMID:19632182; IEA; ISO
- Srsf10 (serine and arginine-rich splicing factor 10): located in, IDA PMID:11684676; IEA; ISO
- Supt5 (suppressor of Ty 5, DSIF elongation factor subunit): is active in, ISO PMID:10421630 | located in, IEA; ISO
- Surf6 (surfeit gene 6): located in, IDA (part of oocyte) PMID:16855206; IEA; ISO
- Svil (supervillin): located in, IDA (part of myoblast) PMID:12711699
- Taf1 (TATA-box binding protein associated factor 1): colocalizes with, ISO | located in, ISO
- Tcea1 (transcription elongation factor A (SII) 1): located in, IDA PMID:12761297; IEA; ISO
- Tpt1 (tumor protein, translationally-controlled 1): located in, IDA PMID:21076177
- Trim27 (tripartite motif-containing 27): located in, IEA; ISO; ISO PMID:10976108
- Trim28 (tripartite motif-containing 28): located in, IDA PMID:10562550; TAS; IEA; ISO
- Ttf1 (transcription termination factor, RNA polymerase I): located in, IDA PMID:20513429; TAS; IEA
- Tut1 (terminal uridylyl transferase 1, U6 snRNA-specific): is active in, IEA; ISO | located in, IEA; ISO
- Uba2 (ubiquitin-like modifier activating enzyme 2): is active in, IDA PMID:23832333 | located in, IEA; ISO
- Ube2i (ubiquitin-conjugating enzyme E2I): is active in, IDA PMID:18703419 | located in, TAS; IEA; ISO
- Vhl (von Hippel-Lindau tumor suppressor): located in, IDA PMID:16129783; ISO
- Wdr43 (WD repeat domain 43): located in, IDA PMID:31128943; IEA
- Wrn (Werner syndrome RecQ like helicase): is active in, IBA | located in, IDA PMID:11420665; ISO; IEA; ISO PMID:11420665
- Wtap (WT1 associating protein): located in, IDA PMID:11001926; IEA; ISO
- Yeats4 (YEATS domain containing 4): located in, IDA PMID:10913114; IEA; ISO
- Zbtb34 (zinc finger and BTB domain containing 34): is active in, IBA | located in, IEA
- Zbtb42 (zinc finger and BTB domain containing 42): located in, IDA PMID:21193930; IEA; ISO

Genes annotated directly: located in, ISO (1201):
1700009N14Rik, 2200002D01Rik, Aatf, Abcb4, Abcb6, Abcb8, Abcc6, Abcg1, Abcg2, Abcg3, Abhd14b, Abhd5, Abi2, Acadvl, Acbd5, Ackr2, Acly, Acot12, Acot7, Acsl5, Acss2, Adam12, Adamts5, Adgrd1, Adh1,
Adh4, Adra1a, Adrm1, Adrm1b, Afdn, Aff3, Aftph, Agap2, Ago3, Agtpbp1, Ahr, Aipl1, Aldh1b1, Aldh1l2, Aldh6a1, Alkbh6, Alms1, Amt, Anapc11, Anapc7, Ankrd11, Ankrd17, Ankrd7, Anks1b, Ano1,
Ano2, Anp32a, Anp32b, Anxa13, Ap5s1, Apex2, Aplp1, Apobec3, Apol6, Aprt, Aqp3, Arap1, Arb2a, Arhgap15, Arhgap28, Arhgap32, Arid3b, Arid4b, Arl14ep, Arl4a, Arl6, Armc5, Armc8, Arrb2, Asap3,
Ass1, Asxl2, Atf6b, Atg12, Atg16l2, Atg4d, Atp2b1, Atp6v1a, Atp6v1d, Atp8a2, Atp8b1, Atrx, Atxn3, Auts2, AW551984, B4galt2, Baalc, Bacc1, Bag1, Bahd1, Baiap2l1, Banp, Bbs9, BC005624, Bcat2,
Bcdin3d, Bckdhb, Bcl10, Bcl9l, Bend3, Bex4, Bex6, Birc3, Bivm, Blvrb, Blzf1, Bmpr2, Bmx, Bod1l, Bpnt2, Brap, Brcc3, Brcc3dc, Brd2, Brd4, Brd9, Brpf1, Btbd1, Btbd10, Bub1,
C2cd4a, Cacna1c, Cadps2, Capg, Caprin2, Carm1, Casp7, Casz1, Cavin2, Cblb, Cbr3, Cbx7, Cby1, Ccdc110, Ccdc174, Ccdc8, Ccdc88a, Ccdc88b, Ccdc91, Ccdc92, Cckar, Ccnb3, Ccnk, Cct4, Cd180,
Cd2, Cd63, Cdc20, Cdc25c, Cdc34, Cdc34b, Cdc5l, Cdc5lrt8, Cdc5lrt9, Cdc6, Cdc7, Cdca8, Cdh17, Cdh5, Cdh6, Cdk2ap1, Cdk9, Cdkl5, Cdkn2b, Cdx2, Cebpz, Celf1, Celf2, Celf4, Celsr1,
Cenpc1, Cep152, Cep164, Cep19, Cep20, Cep63, Cep68, Cerkl, Cert1, Cfap298, Cfap410, Chml, Chrna2, Chst2, Chtf18, Chtf8, Chuk, Ciita, Ciz1, Clca2, Cldn2, Clint1, Clk2, Clns1a, Clpx,
Cmklr2, Cmpk1, Cmpk2, Cmtm8, Cnot2, Cntln, Coa6, Coa7, Cog5, Coil, Commd5, Cope, Coprs, Cops6, Cox15, Cox4i1, Cpeb1, Cpeb3, Cpne1, Cpsf4, Cpt2, Crebzf, Crx, Csf1r, Csnk2a1,
Cspg4, Cspp1, Csprs, Csrp3, Cstf2t, Ctcfl, Ctdspl2, Ctsc, Ctsk, Cux1, Cxadr, Cxcr2, Cyb5rl, Cyld, Cyth3, Cytip, D7Ertd443e, Daglb, Dars2, Dbr1, Dcaf11, Dcaf13, Dclre1a, Dcp2, Dctn5,
Dctpp1, Dcun1d1, Ddi2, Ddx11, Ddx28, Ddx5, Decr1, Dedd2, Def6, Dennd1c, Dennd2c, Dennd2d, Dennd4b, Depdc1a, Dgkb, Dgke, Dhodh, Dhrs2, Dhx38, Dmtf1, Dna2, Dnaaf2, Dnajc11, Dnali1, Dnlz,
Dnmbp, Dpep1, Drg2, Dst, Dtna, Dusp16, Dusp3, Dusp6, Duxf3, Duxf4, Dvl2, Dync2i2, Dyrk1a, Dzip1l, Ecscr, Ecsit, Edc4, Eef1akmt3, Eef1d, Eftud2, Ehbp1, Eif3a, Eif4a3, Eif4a3l1, Eif4a3l2,
Eif4ebp1, Eif5a, Elf4, Emg1, Epb41l5, Epha3, Ephb2, Epn3, Ercc5, Ercc6l2, Erf, Esr2, Esrrb, Etfdh, Ethe1, Etv3, Evx1, Ewsr1, Exosc5, Extl2, Eya3, Ezh1, Ezhip, Faap20, Fabp1,
Fam107b, Fam111a, Fam131b, Fam161a, Fam193b, Fam20b, Fam20c, Fam32a, Fam50b, Fancc, Fancf, Fastkd1, Fastkd3, Fbll1, Fbxo3, Fbxw7, Fcmr, Fdps, Fem1a, Fem1al, Fhod1, Fip1l1, Fkbp4, Fkbp5, Fkrp,
Flii, Fnbp4, Foxm1, Foxp1, Foxp4, Frmd7, Frmd8, Ftsj3, Fubp1, Fubp3, Fzd10, Fzd4, Gabra5, Gadd45gip1, Gar1, Gatad2a, Gatd1, Gbp2, Gck, Gemin2, Get4, Gfi1b, Gfod2, Gfral, Gga1,
Ggps1, Git2, Gja1, Gjb4, Gjc1, Gldc, Glis2, Glyr1, Gm7324, Gnai1, Gnai2, Gnai3, Gnl3l, Golga3, Golga4, Gon4l, Gorab, Gosr2, Gpc1, Gpr107, Gpr143, Gpr183, Gpr50, Gpr63, Gprc5b,
Gps1, Grik5, Gripap1, Grpel1, Gsdma, Gsdma2, Gsdma3, Gtf2h1, Gtf2ird2, Gtf3c3, Gtpbp4, Guca1b, Gypa, H2ac1, H2ac10, H2ac11, H2ac13, H2ac15, H2ac22, H2ac23, H2ac24, H2ac4, H2ac6, H2ac7, H2ac8,
Hacl1, Hadh, Hadhb, Haspin, Haus3, Hbp1, Hcfc1, Hcfc1r1, Hcrtr2, Hdac6, Hdgf, Heatr3, Heatr5b, Hectd1, Hepacam2, Herc6, Hfe, Higd1a, Hikeshi, Hilpda, Hivep1, Hjurp, Hmbox1, Hmga1, Hmga2,
Hmgb3, Hmgn1, Hmgn2, Hnf4g, Hnmt, Hnrnpa3, Hnrnpc, Hnrnph3, Hnrnpm, Homez, Hoxc9, Hoxd10, Hoxd13, Hpgd, Hpgds, Hps6, Hscb, Hsfy2, Hsp90aa1, Hspb7, Hspb9, Htr7, Huwe1, Hypk, Iars1,
Ier5, Ift122, Ift140, Ift54, Igf2bp1, Igflr1, Ighmbp2, Il10ra, Il17rd, Il1rn, Il2rg, Il36g, Il7r, Ilk, Imp3, Inca1, Incenp, Ino80b, Ino80e, Inpp4a, Ip6k2, Ipo11, Ipo9, Iqsec3, Irak1,
Irs1, Itgb3, Itprid2, Ivd, Iyd, Jade3, Jaml, Kalrn, Kansl1, Katnip, Kcng4, Kcns1, Kdm5c, Kdm7a, Kdm8, Kel, Kif20a, Klc2, Klf1, Klf12, Klf6, Klf9, Klhdc10, Klhdc3, Klhl41,
Klk6, Kmt5a, Kmt5b, Kynu, L3mbtl3, Lage3, Lbr, Lca5, Lcor, Ldb2, Letmd1, Lgals3, Lig1, Lig3, Lipa, Lmcd1, Lmo4, Lnpk, Lonp1, Lrrk2, Lsm2, Lta4h, Ltb4r2, Luc7l3, Lypla1,
Lypla2, Lyst, Mad2l1, Magea1, Magea10, Magea2, Magea3, Magea4, Magea5, Magea6, Magea8, Magea9, Maged2, Magi1, Mamld1, Man2b1, Man2c1, Map3k14, Map3k2, Mapk10, Mapk8, Mapkbp1, Marcks, Marcksl1, Mark2,
Maz, Mbd1, Mcoln1, Mcrs1, Mdc1, Meak7, Mef2b, Mettl3, Mex3b, Mfap1a, Mfap1b, Mical1, Mical3, Micos13, Mif, Mis18a, Mki67, Mknk1, Mknk2, Mks1, Mllt1, Mme, Mns1, Mnx1, Mob1b,
Mocs2, Morc2a, Morc2b, Mphosph6, Mpig6b, Mplkip, Mplkipl1, Mpo, Mpp7, Mppe1, Mrfap1, Mrgprf, Mrpl10, Mrpl2, Mrpl44, Mrpl46, Mrpl52, Mrpl58, Mrps15, Mrps18b, Mrps26, Ms4a1, Msantd2, Mtap, Mtg1,
Mtif2, Mtif3, Mtpap, Mtrr, Mxd1, Mybl1, Mycbp, Mycn, Mycs, Myo1g, Myrf, Myt1, Mzt2, Naa11, Naa35, Naf1, Nanos3, Nap1l4, Nars2, Nav2, Nbr1, Ncapd2, Ncapd3, Ncaph2, Ndor1,
Ndufab1, Ndufb4, Ndufb5, Ndufb6, Nedd1, Nedd9, Neo1, Nf1, Nfatc3, Nfe2l1, Nfic, Nfix, Nfu1, Ngdn, Ngfr, Niban2, Nin, Nip7, Nisch, Nkrf, Nle1, Nlrp10, Nlrp1a, Nlrp1b, Nmi,
Nmral1, Nol4, Nol4l, Nop16, Nos1, Npas3, Nphp4, Nqo2, Nr0b1, Nr1h2, Nr1h3, Nr1i3, Nr2c2, Nr2f1, Nr2f2, Nr3c2, Nrcam, Nrg1, Nrg2, Nsd3, Nsun5, Nt5e, Ntn1, Nubp2, Nudcd1,
Nuggc, Nup35, Nup42, Nup50, Nup88, Oas1f, Oas1h, Oat, Olfm2, Olr1, Opa1, Oprk1, Orc6, Osbp, Osbpl11, Osgep, Otp, P3h2, P4ha2, Padi1, Padi3, Parg, Parm1, Parpbp, Pax3,
Pbrm1, Pcm1, Pcsk2, Pde4a, Pde4d, Pde9a, Pdgfra, Pdhb, Pdhx, Pdk2, Pdlim7, Pds5a, Pds5b, Pdzd7, Pecam1, Peg10, Pex11b, Pex19, Pex2, Pex3, Pfkfb2, Pfkfb3, Pgbd5, Phf1, Phf11a,
Phf11b, Phf11c, Phf11d, Phf2, Phf21a, Phlpp1, Phpt1, Pif1, Pik3c2a, Pin1, Pin1rt1, Pip4k2c, Pitpnc1, Pkmyt1, Pkp1, Pla2g15, Plekhg1, Plekhh2, Plekhm1, Plpp7, Plscr1, Plscr1l1, Plscr2, Plxna1, Pmm2,
Pnisr, Pnkp, Pno1, Pnpla2, Pogz, Pold3, Pole4, Poln, Polr1g, Polr2l, Polr3a, Polr3g, Pom121, Pomt2, Pop4, Pot1b, Pou1f1, Ppib, Ppm1e, Ppp2r3d, Ppp4r2, Ppp6r3, Pprc1, Prc1, Prdm12,
Prdm15, Prdm4, Prdx3, Prelid1, Prkd3, Prkg1, Prmt2, Prmt5, Prodh, Prorp, Psen1, Psmd4, Psrc1, Ptcd3, Pten, Pthlh, Ptpdc1, Ptpn2, Ptprj, Puf60, Pygo2, Qrich1, R3hdm2, Rab11fip2, Rab11fip3,
Rab29, Rab34, Rab3ip, Rab5a, Rab6a, Rab6b, Rab8a, Rad18, Rad50, Ramacl, Ranbp3, Ranbp9, Rars1, Rasgrp4, Rasl2-9, Rbfox2, Rbm3, Rbm34, Rbm38, Rbm39, Rbm4b, Rbmx, Rbmxl1, Rbmy, Rbmyf9,
Rbp1, Rcor3, Recql4, Relt, Repin1, Reps1, Rerg, Rfc1, Rgs6, Rhbdd2, Rhox10, Rhox11, Rhox12, Rhox13, Rilpl1, Rlbp1, Rnf113a1, Rnf113a2, Rnf126, Rnf13, Rnf146, Rnf168, Rnf187, Rnf216, Rnf220,
Rnf7, Rnf7l, Ropn1l, Rp2, Rpf2, Rpl26, Rpl31, Rpl5, Rps19, Rps2, Rptor, Rpusd4, Rrp36, Rrp7a, Rrs1, Rsl24d1, Rtp4, Rubcn, Runx1t1, Rxylt1, S100a1, S100a13, S1pr1, Sash1, Scaf4,
Scaper, Scn1a, Scn5a, Scnn1g, Scoc, Scp2, Sdad1, Sdccag8, Sde2, Sdhaf1, Sdhb, Sec14l1, Sema4d, Senp6, Septin2, Setdb1, Setdb2, Sf3a2, Sf3a3, Sfmbt2, Sfr1, Sfxn4, Sgms2, Sgo2a, Sgo2b,
Sh3d19, Sh3glb2, Shb, Shc3, Shld3, Shmt1, Shoc2, Shroom4, Siah1a, Siah1b, Simc1, Sipa1l3, Ska1, Skap1, Sla2, Slc13a5, Slc16a7, Slc25a10, Slc26a11, Slc30a5, Slc34a1, Slc35a2, Slc35b1, Slc35f6, Slc35h1,
Slc39a7, Slc3a2, Slc40a1, Slc44a1, Slc5a12, Slc7a14, Slc8a1, Slc8a3, Slc9a1, Slf1, Slf2, Slfn8, Slfn9, Slx1b, Smad9, Smagp, Smap2, Smdt1, Smyd3, Snap23, Sncaip, Snrpg, Snrpn, Sntb2, Sntg2,
Snx20, Sox3, Sox5, Sox6, Sp1, Sp100, Sp110, Sp2, Sp4, Spag1, Spag8, Spast, Spata13, Spata18, Spata2, Spats2l, Specc1, Spen, Spire1, Sppl2b, Spr, Spry1, Sra1, Srcap, Srek1,
Sri, Srsf19, Sstr2, Ssu72, St6galnac3, St8sia2, Stam2, Stard3, Steap4, Stfa1, Stfa2, Stfa3, Stil, Sting1, Stk10, Stk16, Strn3, Stx12, Stx1b, Stx6, Stxbp1, Styx, Supt16, Supt3, Surf2,
Syne1, Synpo2, Syvn1, Tacc2, Taf15, Taf4, Taf4b, Taf5, Taf6l, Taf8, Taf9, Tapt1, Tbc1d14, Tbc1d2, Tbl3, Tbx18, Tcf12, Tcf20, Tcf7l1, Tcfl5, Tcim, Tcl1, Tcof1, Tdp1, Tead1,
Tecpr1, Ten1, Tesc, Tfap2a, Tfap4, Tgfbr1, Tgoln1, Tgoln2, Thoc5, Thrsp, Tial1, Tiam1, Timm17a, Tjp3, Tle1, Tle2, Tlr2, Tm7sf3, Tmem192, Tmem70, Tmem92, Tmprss2, Tnfaip8, Tnfaip8l3, Tnfrsf8,
Tnik, Tnip1, Tnks, Tnpo3, Tnrc18, Tnrc6a, Toe1, Tonsl, Top1mt, Tor1aip1, Tox2, Tpp2, Tra2a, Tra2b, Trabd2b, Trap1, Trappc2, Trdn, Triap1, Trim21, Trim25, Trip10, Trpm4, Trps1, Trrap,
Tsen34, Tsfm, Tshz3, Tspan1, Ttbk1, Ttc3, Tubd1, Tubgcp2, Tut7, Txn1, Txnrd3, U2af2, Uaca, Uap1, Ube2l3, Ube2ql1, Ube2t, Ube2v1, Ubox5, Ubp1, Ubr5, Ubxn1, Ubxn7, Ubxn8, Uchl1,
Uchl3, Uchl4, Uchl5, Ugdh, Uimc1, Upf3a, Upf3b, Uqcc3, Uqcrc2, Usb1, Usp21, Usp24, Usp26, Usp33, Usp36, Usp48, Usp7, Utp11, Utp18, Utrn, Vezt, Vgll1, Vps54, Vsig10l, Vta1,
Vwa5a, Wars2, Wbp11, Wdfy3, Wdr27, Wdr4, Wdr74, Wipi2, Wiz, Wrap53, Xaf1, Xirp1, Xpo4, Xpot, Xrcc2, Xrcc4, Xrcc6, Yipf1, Yipf5, Zbtb18, Zbtb21, Zbtb38, Zbtb8b, Zc3h12d, Zdhhc5,
Zdhhc7, Zfhx3, Zfp1005, Zfp184, Zfp217, Zfp239, Zfp317, Zfp438, Zfp444, Zfp473, Zfp512b, Zfp600, Zfp78, Zfx, Zfyve27, Zgpat, Zkscan3, Zkscan4, Zmat3, Zmym3, Zmym6, Zmynd8, Znhit1, Znrf2, Zwint,
Zzz3

Genes annotated directly: located in, IEA; ISO (1558):
1110059G10Rik, 1700020L24Rik, 2410004B18Rik, A1cf, A430005L14Rik, Aaas, Abca6, Abhd16b, Abl1, Abtb2, Abtb3, Acin1, Actr8, Adar, Adarb2, Adat1, Add1, Adi1, Adk, Adprs, Aebp2, Aff4, Agl, Ahctf1, Ahdc1,
AI597479, Airim, Ak9, Akap8, Akirin1, Akirin2, Akna, Akr1b1, Akt1, Akt2, Akt3, Alas1, Aldh1a3, Alkbh1, Alkbh2, Alkbh5, Alkbh8, Alox5, Alx1, Alx4, Ammecr1, Amz2, Anapc2, Ankrd1, Ankrd10,
Ankrd23, Ankrd37, Ankrd61, Anln, Anxa1, Anxa11, Ap5z1, Aplf, Apobec2, Apold1, Appbp2, Aqr, Arfgef1, Arhgap22, Arhgef5, Arid2, Arid3a, Arid4a, Arid5a, Arih1, Arih2, Arl2, Arl2bp, Arl3, Arnt,
Arpc2, Arrb1, Asf1a, Asf1b, Aspscr1, Atad2, Atad2b, Ate1, Atf1, Atf2, Atf6, Atf7, Atoh7, Atoh8, Atrip, Atxn1l, Atxn7, Aurkaip1, AW209491, Axin1, B230219D22Rik, Babam1, Bach2, Bag3, Bag6,
Banf1, Bap1, Bard1, Barx2, Batf3, Baz1b, Bbx, Bccip, Bcl3, Bcor, Bcorl1, Bdp1, Bhlhb9, Birc2, Birc7, Bmal2, Bms1, Bnc1, Bop1, Bptf, Brat1, Brd3, Brd7, Brd8, Brip1,
Brms1l, Brsk1, Btaf1, Btbd8, Bud13, Bud31, Bysl, C1d, C87436, Cabin1, Cabyr, Cactin, Cacybp, Camkmt, Camta2, Cand1, Cask, Casp14, Casp6, Cbfa2t3, Cc2d1b, Ccar1, Ccar2, Ccdc12, Ccdc137,
Ccdc51, Ccdc62, Ccdc86, Ccdc97, Ccnd2, Ccnd3, Ccndbp1, Ccne1, Ccnf, Ccng1, Ccnh, Ccnl1, Ccnl2, Ccnt1, Ccny, Cd274, Cd2bp2, Cdc14a, Cdc27, Cdc40, Cdc45, Cdc73, Cdca2, Cdca4, Cdca5,
Cdca7, Cdca7l, Cdip1, Cdk12, Cdk14, Cdk19, Cdk20, Cdk6, Cdkl1, Cdkl2, Cdkn1b, Cdkn2a, Cdkn2aip, Cdkn2d, Cdt1, Cenpa, Cenpb, Cenpf, Cenph, Cenpi, Cenpo, Cenpp, Cenpq, Cenpt, Cenpu,
Cenpv, Cep350, Cers3, Cers4, Cetn1, Cetn2, Cfap20, Cfap68, Cflar, Cgas, Cggbp1, Cgrrf1, Chaf1a, Chaf1b, Chd1l, Chd5, Chd7, Chd8, Chd9, Chek1, Chek2, Chmp1a, Chmp7, Chp2, Ciao2a,
Ciao2b, Ciapin1, Cic, Cipc, Cited1, Cited2, Clasrp, Clk1, Clk3, Clp1, Clspn, Cmtr1, Cndp2, Cnot7, Commd1, Commd10, Commd8, Commd9, Cops3, Cops5, Cops7a, Cops7b, Cops8, Cpne3, Cpsf1,
Cpsf7, Crabp2, Crebrf, Crem, Crkl, Crtc1, Crtc2, Crtc3, Cryaa, Cse1l, Csnk2b, Csrnp1, Cstf1, Cstf2, Cstf3, Ctbp1, Ctc1, Ctcf, Ctdp1, Ctdsp1, Ctnnbl1, Ctr9, Cuedc2, Cul2, Cul3,
Cul4b, Cutc, Cwc27, Cxxc1, Cxxc5, Daam2, Dach1, Dact1, Dag1, Dap3, Dapk3, Daxx, Dazap1, Dbf4, Dcaf1, Dcaf17, Dcaf6, Dcaf7, Dcaf8, Dck, Dclre1b, Dclre1c, Dcps, Dcun1d3, Ddb1,
Ddb2, Ddn, Ddx1, Ddx20, Ddx23, Ddx41, Ddx49, Ddx54, Ddx59, Deaf1, Dek, Dera, Dffb, Dhx16, Dhx36, Dhx8, Dimt1, Dld, Dlst, Dlx1, Dlx4, Dmap1, Dnajb1, Dnajb4, Dnajb6,
Dnajc7, Dnajc8, Dnajc9, Dnd1, Dntt, Dnttip1, Dnttip2, Dock10, Dok7, Dot1l, Dph1, Dph3, Dr1, Drg1, Drosha, Dscc1, Dsn1, Dtl, Dusp10, Dusp11, Dusp12, Dusp18, Dusp2, Dusp23, Dusp26,
Dusp4, Dut, Dynll1, Dyrk1b, Dyrk2, Dyrk3, Dzip1, E2f3, E2f6, E2f7, E2f8, E4f1, Eaf1, Eapp, Ecd, Ecpas, Ect2, Edf1, Eef1akmt2, Eef1e1, Efnb2, Egln2, Ehf, Eid3, Eif1ad,
Eif2ak1, Eif4e, Eif6, Eipr1, Elac1, Elac2, Elf1, Elf2, Elf3, Elk3, Elk4, Ell, Ell2, Ell3, Elp1, Elp2, Elp4, Elp5, Emd, En1, En2, Entrep3, Eny2, Ep400, Epas1,
Epb41l2, Epm2a, Epop, Erbb2, Ercc1, Ercc2, Ercc3, Ercc4, Ercc6, Erg, Ergic1, Esco2, Espl1, Esrra, Etaa1, Ets2, Etv5, Exo1, Exo5, Exosc10, Exosc2, Exosc3, Exosc4, Exosc8, Faap24,
Fadd, Faf1, Fahd1, Fam114a1, Fam133b, Fam217b, Fam222b, Fam47e, Fam50a, Fam98b, Fan1, Fanca, Fancd2, Fance, Fancm, Fank1, Farsb, Fbl, Fbxl17, Fbxo11, Fbxo28, Fbxo32, Fbxo45, Fbxo5, Fbxo7,
Fcho1, Fem1b, Fem1c, Fen1, Fermt2, Fezf1, Fgf1, Fgf2, Firrm, Flywch1, Fmn1, Fosb, Fosl1, Fosl2, Foxa1, Foxa3, Foxc1, Foxc2, Foxf2, Foxj2, Foxk1, Foxk2, Foxl2, Foxn2, Foxp2,
Foxp3, Foxr2, Frk, Fsbp, Fstl3, Fzr1, Gabpa, Gabpb1, Gabpb2, Gata1, Gatad1, Gatad2b, Gcat, Gcc2, Gcfc2, Gch1, Gchfr, Gemin5, Gemin6, Get3, Gid8, Gins3, Gli1, Glis1, Glo1,
Glrx2, Gmeb1, Gmeb2, Gmip, Gmnn, Gon7, Gpatch3, Gper1, Gpkow, Gpn1, Grhl1, Grhl2, Grhl3, Grwd1, Gsdmd, Gss, Gstcd, Gtf2a1, Gtf2a1l, Gtf2a2, Gtf2b, Gtf2e1, Gtf2e2, Gtf2f1, Gtf2f2,
Gtf2h3, Gtf2i, Gtf2ird1, Gtf3a, Gtf3c1, Gtf3c2, Gtf3c4, Gtf3c5, Gtf3c6, Gucy1a1, Gzf1, H1f0, H1f1, H1f10, H1f2, H1f5, H2ac20, H2ac21, H2ac25, H2az1, H3f4, Hat1, Hba-x, Hcfc2, Hdac10,
Hdac11, Hdgfl2, Hdgfl3, Helb, Hic2, Hif1a, Hif1an, Hif3a, Hint1, Hipk1, Hipk2, Hirip3, Hivep2, Hlf, Hltf, Hmg20b, Hmgb1, Hmgb2, Hmgcs1, Hmgn3, Hnrnpa0, Hnrnpa2b1, Hnrnpk, Hnrnpr, Hnrnpul1,
Hnrnpul2, Hormad2, Hoxa10, Hoxa13, Hoxa6, Hoxa7, Hoxa9, Hoxb13, Hoxb2, Hoxb5, Hoxb6, Hoxb7, Hoxb8, Hoxb9, Hoxc10, Hoxc5, Hoxc6, Hoxc8, Hoxd9, Hpse, Hr, Hras, Hsf2, Hsf2bp, Hspb2,
Hspb8, Hsph1, Htatsf1, Htr2b, Hus1, Ice1, Ice2, Id1, Id3, Ier2, Ifi35, Ift38, Ikzf3, Ikzf4, Ikzf5, Il15, Il33, Ilf2, Ilf3, Inava, Ing2, Ing3, Ing4, Ing5, Inka2,
Ino80, Ino80c, Ints11, Ints12, Ints13, Ints3, Ints5, Ints6, Ints9, Ip6k1, Ipmk, Ipo5, Ipo7, Iqsec1, Irf2, Irf2bp1, Irf2bp2, Irf2bpl, Irf7, Irf8, Isx, Itch, Itgb1bp1, Itpa, Itsn1,
Iws1, Jade1, Jade2, Jak2, Jarid2, Jazf1, Jph1, Jpt1, Junb, Jund, Kansl2, Kansl3, Kat8, Katnbl1, Kazn, Kctd10, Kctd13, Kdm1a, Kdm1b, Kdm2a, Kdm2b, Kdm3a, Kdm3b, Kdm4a, Kdm4b,
Keap1, Khdc4, Khdrbs1, Khsrp, Kif18b, Kif23, Kif2a, Kin, Klf11, Klf16, Klf3, Klf7, Klf8, Klhdc2, Klhl7, Klhl8, Kmt2e, Kmt5c, Knl1, Krr1, Lactb2, Lancl2, Larp7, Ldoc1, Leo1,
Lig4, Limd1, Limd2, Limk2, Lin28b, Lin37, Litaf, Loxl2, Lrif1, Lrrc32, Lrrc42, Lrwd1, Lsg1, Lsm10, Lsm11, Ltv1, Lyar, Lyrm1, Lysmd1, Mab21l2, Macroh2a1, Macroh2a2, Mad1l1, Mad2l1bp, Mad2l2,
Maf1, Magoh, Mak, Map1s, Map2k6, Mapk7, Mapkap1, Mapkapk2, Mapkapk3, Mapkapk5, Masp1, Mastl, Max, Mbd2, Mbd5, Mbd6, Mbip, Mbtd1, Mcc, Mcidas, Mcm10, Mcm2, Mcm3ap, Mcm4, Mcm5,
Mcm6, Mcm8, Mcmbp, Mctp2, Mdfic, Meaf6, Med28, Mef2a, Mettl1, Mettl14, Mettl16, Mettl17, Mettl22, Mfap3l, Mical2, Mideas, Mindy3, Mios, Mllt10, Mllt3, Mmachc, Mms19, Mms22l, Mnat1, Mnt,
Mob2, Morf4l2, Mpg, Mrgbp, Mri1, Mrtfa, Msc, Msh2, Msh6, Msra, Msrb1, Msx1, Mtf2, Mxi1, Mycbp2, Mycl, Myf5, Myf6, Myo18b, Myo5c, Myo6, Myog, Mypn, Mysm1, Mzf1,
Naa38, Naa40, Naaladl2, Nabp1, Nabp2, Nacc1, Naif1, Nans, Narf, Nbn, Ncapg2, Ncaph, Ncbp1, Nckipsd, Ndc80, Ndn, Necab1, Nedd4, Nedd8, Neil1, Neil2, Nek1, Nek11, Nek2, Nek6,
Nek7, Nelfa, Nelfb, Nelfcd, Nelfe, Neu3, Neurod4, Nexmif, Nf2, Nfat5, Nfia, Nfib, Nfkb1, Nfkb2, Nfkbie, Nfkbil1, Nfrkb, Nfs1, Nfx1, Ngrn, Nhej1, Nhlrc1, Nifk, Nipbl, Nkap,
Nktr, Nkx3-1, Nmd3, Nme7, Nmnat1, Nmrk2, Noc3l, Noc4l, Nol3, Nol6, Nono, Nop14, Nop58, Nosip, Nova1, Nploc4, Nr0b2, Nr1d2, Nr1h4, Nr1i2, Nr2c2ap, Nr4a1, Nrip1, Nrl, Nsa2,
Nsd1, Nsd2, Nsmce1, Nsmce2, Nsmce4a, Nsmf, Nsrp1, Ntaq1, Ntmt1, Nuak1, Nub1, Nucks1, Nudt15, Nudt16, Nudt18, Nudt22, Nuf2, Nufip1, Nup37, Nup43, Nup62, Nup85, Nupr1, Nxf1, Nxf3,
Nxt1, Nxt2, Oaz3, Odam, Ogfod1, Ogt, Olfm4, Onecut2, Onecut3, Orai2, Orc1, Orc2, Orc3, Orc4, Orc5, Ovca2, Pabir1, Pabpn1, Paf1, Pak2, Pak5, Pak6, Palm, Papola, Papolg,
Park7, Parp11, Parp3, Parp4, Parp9, Pax5, Pax9, Paxx, Pbx2, Pbxip1, Pcf11, Pcgf1, Pcgf3, Pcgf5, Pcid2, Pcif1, Pcna, Pcnp, Pdcd6, Pdcl3, Pdik1l, Pdxk, Peli1, Pelp1, Pfdn2,
Pgam2, Pgap6, Pgls, Phactr3, Phax, Phb1, Phf12, Phf20, Phf23, Phf5a, Phf6, Phf7, Phf8, Phox2a, Phox2b, Phyhip, Pik3cb, Pim1, Pimreg, Pin4, Pinx1, Pip4k2b, Pip5k1a, Pip5k1c, Pitx2,
Pkn2, Pknox2, Pkp2, Pkp3, Plaa, Plag1, Plcb3, Plekha1, Plekha7, Plekha8, Plppr1, Plrg1, Pm20d2, Pmf1, Pms2, Pnma8a, Pnrc2, Pogk, Poglut2, Pola2, Pold1, Pold2, Pole, Pole2, Polh,
Polk, Poll, Polm, Polq, Polr1f, Polr3c, Polr3d, Polr3e, Pop5, Por, Pou2af3, Pou2f3, Pou3f2, Pou4f3, Ppid, Ppil2, Ppil4, Ppm1d, Ppm1h, Ppme1, Ppp1cb, Ppp1cc, Ppp1r10, Ppp1r13b, Ppp1r14a,
Ppp1r26, Ppp1r8, Ppp1r9b, Ppp2cb, Ppp2r3c, Ppp2r5c, Ppp2r5d, Ppp4c, Pqbp1, Prdm1, Prdm10, Prdm14, Prdm2, Prdm5, Prim2, Primpol, Prkcb, Prkd2, Prkdc, Prkra, Prkx, Prmt1, Prmt6, Prmt7, Prox1,
Prpf3, Prpf31, Prpf38a, Prpf6, Prpf8, Prr7, Prrc2a, Prrx1, Psmc1, Psmc3ip, Psmc4, Psmd14, Psmd3, Psme3ip1, Psme4, Psmg1, Ptbp1, Ptk6, Ptma, Ptov1, Ptpa, Ptpn11, Ptpn14, Ptpn23, Ptpn6
